Organism: Homo sapiens
Source: ChEA3 tissue library, retina
Content: genes co-expressed with the factor in samples of this tissue

Co-expressed genes (300):
MIR1915HG, NSD2, GLI1, BCL7A, STAG3, TRIM71, NAA40, FANCC, SKIDA1, CPAP, GPR161, PDS5B, MTMR9LP, COL2A1, AGPAT4, WDR27, CCDC77, NRARP, NSUN6, RP11-551L14.8, CNTRL, TMEM131L, TMPO, KIAA1549, TEKT2,
CRACD, ACVR2B, PDE7A, C2orf68, EZH2, JAKMIP2, CDC7, TRIM45, ARHGAP21, GREB1, LGR6, RP3-403A15.5, GLYATL1P2, SFSWAP, CUX2, DPY19L2P1, SLC10A7, LMNB1, PVRIG, DAPK1, DRAXIN, PTF1A, PRDM10, ADGRB3, CAMK4,
DLL1, EDRF1, SPSB4, MYO16, EPHA5, CEP170, PTPRO, HDAC4, GRIP1, ADGRA1, TRIM24, TAFA2, SEMA6A, KALRN, MAGI1, CHD7, GSK3B, RP11-667M19.9, NEUROG2, TOPBP1, SLF1, POU3F1, KCNMB4, COX19, SEMA6C,
CEP83, SRGAP3, RGS17, CGN, CHD1, CEP41, TMEFF1, ADGRL2, MEIS1, UBR5, E2F8, CEP78, NEK3, RP11-295P9.13, PRDM13, AGO1, USP24, NWD2, ATXN7L2, DMTF1, LCOR, PCGF3, STRIP1, KIF15, FOXN4,
APAF1, LFNG, BACH2, ZFTA, RP11-22B23.2, TUBB2B, RFC4, ZBTB39, PHF14, TSC1, MACROH2A1, SCN3A, PHTF1, CNIH2, TMEM169, RAD54L2, RP11-551L14.7, LDLRAD3, RP11-248C1.3, PURG, PTPRQ, CCNA1, FSTL4, RP11-524C21.1, TRDMT1,
EED, TTC21B, CNOT2, ARHGAP19, SLCO5A1, RNF175, EMC3-AS1, TMTC2, PAX6, SUV39H2, E2F5, PDZK1, SET, MAPK8, FYN, CTC-493P15.2, NAA16, ARHGEF26, BCL11A, PLXNA2, PLXNC1, SORCS1, FAM117B, SCUBE3, PGBD1,
CELF1, TNKS, SLC4A8, CCDC14, RIMS3, ZNF767P, MSANTD2, GALNT8, MTBP, ODF2, RP4-730K3.3, HECTD2, NASP, S1PR3, MTF2, NDST4, ARID1B, CPSF6, EPHB2, RBM48, STOX2, TFDP2, C11orf42, BEND3, KAT6B,
INTS8, PIK3C2B, SOX11, TCERG1, LGR5, LRRN3, GLI3, NSD1, MAPKAPK5, TOX, ZNF195, MED13L, PPIP5K2, MARCKS, ZIC2, PLEKHA8, UHRF2, GCNT2, CCDC34, HAUS3, TUT4, RIPOR2, FGFBP3, MLLT10, EP400,
NKTR, SNAPC3, CLVS1, MSL2, HNRNPR, P2RY12, CHD4, MVB12B, KDM1A, RCOR2, THSD7A, CELSR3, SFPQ, ATP6V1B1, GPATCH2, LMBR1L, HMGCR, HCN3, KLHL35, BAAT, RBBP4, C8orf44, BMS1P2, CAVIN4, PPIEL,
HP1BP3, SALL4P7, FEZF2, KMT2C, PSPC1, MMP16, ZNF367, POU3F2, CCDC112, DPY19L2, HECTD4, NPY5R, CDH12P2, ARHGEF19, KNTC1, SLIT2, ZNF852, MLLT3, NSD3, VASH2, AC068134.10, MSH4, PRSS45P, PHF20L1, TAS2R10,
RP11-142C4.4, MED17, PLEKHO1, PLEKHG1, CBX5, NR2C2, FUT9, RGS12, DNAH10OS, RP11-216N14.5, MYB, LRP6, EGFEM1P, CCT6A3P, MEX3A, PRSS42P, ELOCP19, MAP3K7, SMAD1, HNRNPH1, DENND5A, ZSCAN9, CTD-2318O12.1, HIP1, ZFHX4,
ZNF608, ZNF704, ZBTB10, LRRTM3, CNR1, DPYSL5, TMEM218, PHIP, B4GALNT4, S100PBP, ZSWIM5, TTPA, MASP2, PTMA, PBRM1, RP11-159H10.1, LDHAL6A, BTNL2, RP11-537E18.1, IPO9, CNTLN, RP13-685P2.7, KLHL23, SENP7, TRIM33

Transcription factor: KDM2B (lysine demethylase 2B)
